# PD089065

Organism: Homo sapiens
Source: Probes & Drugs

Targets (4):
- MEN1 (menin 1): biochemical pActivity 4.9
- CNR2 (cannabinoid receptor 2): cellular pActivity 5.55
- CNR1 (cannabinoid receptor 1): cellular pActivity 6.62
- KMT2A (lysine methyltransferase 2A): biochemical pActivity 4.9
